GO term: negative regulation of cilium assembly
Species: Macaca mulatta
Database: Gene Ontology annotations
Description: Any process that stops, prevents or reduces the frequency, rate or extent of cilium assembly.
Identifier: GO:1902018
Synonyms: down regulation of ciliogenesis; down regulation of cilium assembly; down-regulation of ciliogenesis; down-regulation of cilium assembly; downregulation of ciliogenesis; downregulation of cilium assembly
Parent terms: is a negative regulation of plasma membrane bounded cell projection assembly; is a regulation of cilium assembly; is a negative regulation of organelle assembly
Regulates: negatively regulates cilium assembly
Child terms with annotated genes: negative regulation of motile cilium assembly (2)
Aspect: biological process
Evidence codes: IBA biological aspect of ancestor; IEA electronic annotation

Genes annotated directly (2):
- CEP97 (centrosomal protein 97): involved in, IBA; IEA
- ODF2L (outer dense fiber of sperm tails 2 like): involved in, IBA; IEA

Genes annotated directly: involved in, IEA (19):
AKT1, CCP110, CDK10, CEP128, CERS5, EVI5L, GDI2, KIF24, LIMK2, LUZP1, MARCHF7, MPHOSPH9, TBC1D30, TBC1D7, TCHP, TESK1, TRIM32, WDR44, YAP1

Further genes annotated to more specific terms (2):
- KATNIP (katanin interacting protein)
- RAB10 (RAB10, member RAS oncogene family)
